Organism: Drosophila melanogaster
Source: Alliance of Genome Resources disease annotations
Evidence codes: IEA electronic annotation

Associated genes (1):
- Mks1: implicated via orthology, IEA based on MKS1 (Hsa)

Disease: Meckel syndrome 1
A Meckel syndrome that has material basis in an autosomal recessive mutation of the MKS1 gene on chromosome 17q22.
Identifier: DOID:0070115
Synonyms: dysencephalia splachnocystica; dysencephalia splanchnocystica; Gruber syndrome; Meckel-Gruber syndrome, type 1; Meckel syndrome type 1; Meckel syndrome type1
Parent terms: is a Meckel syndrome; is a polycystic kidney disease; is a Encephalocele; is a Ciliary Motility Disorders
